Compound: S-(P-AZIDOPHENACYL)GLUTATHIONE
Species: Homo sapiens
Database: DGIdb

Targets (11):
- APEX1 (apurinic/apyrimidinic endodeoxyribonuclease 1): DTC
- BLM (BLM RecQ like helicase): DTC
- CBX1 (chromobox 1): DTC
- EHMT2 (euchromatic histone lysine methyltransferase 2): DTC
- KAT2A (lysine acetyltransferase 2A): DTC
- MPHOSPH8 (M-phase phosphoprotein 8): DTC
- PIN1 (peptidylprolyl cis/trans isomerase, NIMA-interacting 1): DTC
- POLI (DNA polymerase iota): DTC
- RGS4 (regulator of G protein signaling 4): DTC
- USP1 (ubiquitin specific peptidase 1): DTC
- VDR (vitamin D receptor): DTC
